limb bud formation
Canis lupus familiaris, Gene Ontology annotations

The process pertaining to the initial formation of a limb bud from unspecified parts. This process begins with the formation of a local condensation of mesenchyme cells within the prospective limb field, and ends when a limb bud is recognizable.

Identifier: GO:0060174
Synonyms: limb formation; limbbud formation
Parent terms: is a anatomical structure formation involved in morphogenesis; part of limb morphogenesis
Aspect: biological process
Evidence codes: IEA electronic annotation

Genes annotated directly (2):
- SEMA3C (semaphorin 3C): involved in, IEA
- ZNF219 (zinc finger protein 219): involved in, IEA
